# Sox7

Organism: Mus musculus
Source: miEAA, NPInter mature

microRNAs (6):
mmu-miR-144-3p mmu-miR-16-1-3p mmu-miR-1958 mmu-miR-434-3p mmu-miR-490-3p mmu-miR-876-3p
